Relations of Homo sapiens IDH2 in curated interaction databases, through Pathway Commons

IDH2 interacts with AARS2 (BioGRID) [PMID 34079125]; ACAA2 (BioGRID) [PMID 31536960]; ACAT1 (BioGRID) [PMID 31536960]; ACE2 (BioGRID) [PMID 36057605]; ACO2 (BioGRID) [PMID 24981860]; ACTN4 (BioGRID) [PMID 24981860]; ADRB2 (BioGRID) [PMID 23798571]; AGPAT1 (BioGRID) [PMID 33961781]; AGR2 (BioGRID) [PMID 30575818]; AIFM1 (BioGRID) [PMID 31536960]; ALDH18A1 (BioGRID) [PMID 24981860]; ALDH4A1 (BioGRID) [PMID 31536960]; ANLN (BioGRID) [PMID 33961781]; ANXA5 (IntAct/BioGRID) [PMID 27173435]; ARCN1 (BioGRID) [PMID 31536960]; BAG1 (BioGRID) [PMID 34428256]; BAP1 (BioGRID) [PMID 35446349]; BCAR1 (IntAct) [PMID 28007913]; BIRC3 (BioGRID) [PMID 30948266]; C18orf21 (BioGRID) [PMID 33961781]; CANX (BioGRID) [PMID 24981860]; CAPZA2 (BioGRID) [PMID 33961781]; CCNF (BioGRID) [PMID 36114006]; CCR1 (BioGRID) [PMID 33961781]; CD80 (BioGRID) [PMID 33961781].
IDH2 interacts with CDC20 (BioGRID) [PMID 34271087]; CDH1 (BioGRID) [PMID 34271087]; CDK1 (BioGRID) [PMID 35143931]; CDK2 (BioGRID) [PMID 21319273]; CEBPD (IntAct/BioGRID) [PMID 30833792]; CEP135 (IntAct) [PMID 35709258]; CFTR (IntAct/BioGRID) [PMID 26618866, 36012204]; CLEC16A (BioGRID) [PMID 36538041]; CLIC1 (BioGRID) [PMID 31536960]; CLIC4 (BioGRID) [PMID 31536960]; CLPP (BioGRID) [PMID 32628020]; CNBP (BioGRID) [PMID 24981860]; COA7 (BioGRID) [PMID 31536960]; COQ2 (IntAct/BioGRID) [PMID 29128334]; CRNN (IntAct/BioGRID) [PMID 27173435]; CS (BioGRID) [PMID 34079125]; CTSB (BioGRID) [PMID 31536960]; DDRGK1 (BioGRID) [PMID 32807901]; DNAJB6 (BioGRID) [PMID 33961781]; DSTN (BioGRID) [PMID 31536960]; E2F1 (IntAct) [PMID 34591642]; EGFR (BioGRID) [PMID 24797263]; EIF5B (IntAct/BioGRID) [PMID 27173435]; ENO1 (BioGRID) [PMID 31536960]; EPB41L3 (BioGRID) [PMID 24981860].
IDH2 interacts with ERP44 (BioGRID) [PMID 24981860]; EZH2 (BioGRID) [PMID 36517590]; FABP3 (BioGRID) [PMID 31536960]; FAHD1 (BioGRID) [PMID 31536960]; FASTKD3 (IntAct) [PMID 20869947]; FBXO7 (BioGRID) [PMID 27503909]; FDX1 (BioGRID) [PMID 31536960]; FDX2 (BioGRID) [PMID 31536960]; FNDC3A (BioGRID) [PMID 32963011]; FNDC5 (BioGRID) [PMID 33961781]; FXN (BioGRID) [PMID 31536960]; G6PD (BioGRID) [PMID 26344197]; GATD3 (BioGRID) [PMID 31536960, 32877691]; GCSH (BioGRID) [PMID 31536960]; GLMP (IntAct/BioGRID) [PMID 28514442]; GLRX5 (BioGRID) [PMID 31536960]; GNPNAT1 (BioGRID) [PMID 35831314]; GOLGA2 (BioGRID) [PMID 33961781]; GPI (IntAct/BioGRID) [PMID 27173435]; GPR45 (BioGRID) [PMID 33961781]; GRHPR (BioGRID) [PMID 31536960]; GSTP1 (BioGRID) [PMID 31536960]; GYPA (BioGRID) [PMID 33961781]; HADH (BioGRID) [PMID 31536960]; HDAC1 (IntAct/BioGRID) [PMID 23752268].
IDH2 interacts with HINT2 (BioGRID) [PMID 31536960]; HOXC5 (BioGRID) [PMID 33961781]; HSCB (IntAct/BioGRID) [PMID 28380382]; ICAM1 (BioGRID) [PMID 31536960]; IDH1 (BioGRID) [PMID 26344197]; IDH3A (BioGRID) [PMID 26344197]; IDH3B (BioGRID) [PMID 26344197]; IDH3G (BioGRID) [PMID 26344197]; INHBA (BioGRID) [PMID 31536960]; INS (BioGRID) [PMID 32457219]; INSRR (BioGRID) [PMID 33961781]; IRF2 (IntAct/BioGRID) [PMID 30833792]; ISOC2 (BioGRID) [PMID 31536960]; ITFG1 (BioGRID) [PMID 25437307]; JUN (IntAct) [PMID 25609649]; KBTBD7 (IntAct/BioGRID) [PMID 26496610]; KCMF1 (IntAct/BioGRID) [PMID 26186194, 28514442, 33961781]; KDM4C (IntAct/BioGRID) [PMID 24981860]; KDM4D (IntAct/BioGRID) [PMID 24981860]; KHSRP (BioGRID) [PMID 35831314]; KIF14 (BioGRID) [PMID 31586073]; KIF23 (BioGRID) [PMID 31586073]; KIF3A (BioGRID) [PMID 33961781]; LAP3 (BioGRID) [PMID 31536960]; LGALS3 (BioGRID) [PMID 31536960].
IDH2 interacts with LRRK2 (IntAct) [PMID 31046837]; LYPLAL1 (BioGRID) [PMID 31536960]; MAPT (IntAct) [PMID 32812023, 35063084]; MAS1 (IntAct/BioGRID) [PMID 28514442]; MBNL1 (BioGRID) [PMID 33961781]; MRPL12 (IntAct/BioGRID) [PMID 27173435]; MRPL42 (BioGRID) [PMID 33961781]; MYCN (BioGRID) [PMID 35013218]; NAPA (IntAct/BioGRID) [PMID 30833792]; NDUFAB1 (BioGRID) [PMID 31536960]; NENF (BioGRID) [PMID 31536960]; NEUROG3 (BioGRID) [PMID 33961781]; NR2C2 (BioGRID) [PMID 30463901]; NRSN1 (BioGRID) [PMID 33961781]; NTRK1 (BioGRID) [PMID 25921289]; OR2A4 (BioGRID) [PMID 33961781]; OSGEP (BioGRID) [PMID 33961781]; PA2G4 (IntAct/BioGRID) [PMID 27173435]; PARK7 (BioGRID) [PMID 31536960]; PDHA1 (BioGRID) [PMID 34079125]; PDIA3 (IntAct/BioGRID) [PMID 27173435]; PDP1 (BioGRID) [PMID 31536960]; PGM1 (BioGRID) [PMID 31536960]; PINK1 (BioGRID) [PMID 33961781]; PKM (BioGRID) [PMID 31536960].
IDH2 interacts with PLEKHA4 (BioGRID) [PMID 31091453]; PLK1 (BioGRID) [PMID 35143931]; PMPCA (BioGRID) [PMID 31536960]; PRDX6 (BioGRID) [PMID 31536960]; PRKN (BioGRID) [PMID 35256949, 35509820]; PRNP (BioGRID) [PMID 36543142]; PTRHD1 (BioGRID) [PMID 31536960]; PYGL (BioGRID) [PMID 21988832]; RAB11A (BioGRID) [PMID 31536960]; RB1CC1 (BioGRID) [PMID 34226595]; RHOA (BioGRID) [PMID 31871319]; RHOG (BioGRID) [PMID 31871319]; RIF1 (BioGRID) [PMID 24981860]; RNF103 (BioGRID) [PMID 32614325]; RNF170 (BioGRID) [PMID 32614325]; RNF185 (BioGRID) [PMID 32614325]; RNF5 (BioGRID) [PMID 32614325]; RNFT1 (BioGRID) [PMID 32614325]; SARAF (BioGRID) [PMID 33961781]; SCP2 (BioGRID) [PMID 31536960]; SERBP1 (BioGRID) [PMID 33961781]; SF3A1 (BioGRID) [PMID 24981860]; SF3A3 (BioGRID) [PMID 24981860]; SHMT2 (BioGRID) [PMID 24981860]; SIRT3 (BioGRID) [PMID 34271087].
IDH2 interacts with SIRT4 (IntAct) [PMID 25525879]; SIRT5 (BioGRID) [PMID 34271087]; SLC15A1 (IntAct/BioGRID) [PMID 28514442]; SLC2A4 (HPRD) [PMID 16396496]; SLC39A9 (IntAct/BioGRID) [PMID 28514442, 33961781]; SMCHD1 (BioGRID) [PMID 24981860]; SNAI1 (BioGRID) [PMID 29331416]; SNCA (BioGRID) [PMID 35527145]; SND1 (IntAct/BioGRID) [PMID 27173435]; SNRPB2 (IntAct/BioGRID) [PMID 27173435]; SOAT1 (IntAct/BioGRID) [PMID 29128334]; SOD2 (BioGRID) [PMID 31536960]; SPRTN (BioGRID) [PMID 33567341]; SSUH2 (BioGRID) [PMID 33961781]; SYT6 (BioGRID) [PMID 33961781]; TAGLN (IntAct) [PMID 32774160]; TECTB (BioGRID) [PMID 33961781]; TGFBR2 (BioGRID) [PMID 28443643]; TIMMDC1 (BioGRID) [PMID 33961781]; TIPARP (BioGRID) [PMID 35439318]; TPI1 (BioGRID) [PMID 31536960]; TPP1 (BioGRID) [PMID 31536960]; TRAP1 (IntAct/BioGRID) [PMID 27173435]; TRIM13 (BioGRID) [PMID 32614325]; TRIM21 (BioGRID) [PMID 24981860].
IDH2 interacts with TRIM28 (BioGRID) [PMID 29955894]; TRIM67 (BioGRID) [PMID 36215168]; TST (BioGRID) [PMID 31536960]; TXNL1 (BioGRID) [PMID 31536960]; UBE2N (IntAct/BioGRID) [PMID 27173435]; UBQLN2 (BioGRID) [PMID 30442662]; UCHL1 (BioGRID) [PMID 31536960]; UFL1 (BioGRID) [PMID 32807901]; USP14 (BioGRID) [PMID 30425250]; VCP (BioGRID) [PMID 35562734]; WDR5 (BioGRID) [PMID 33022573]; WIF1 (BioGRID) [PMID 33961781]; WIPI1 (BioGRID) [PMID 33499712]; ZNF207 (IntAct/BioGRID) [PMID 27173435]; ZNF746 (BioGRID) [PMID 25315684]; ZNRF4 (BioGRID) [PMID 32614325]; ZRANB1 (BioGRID) [PMID 35944360].